mutlalpha
Homo sapiens, Harmonizome dataset GeneRIF Biological Term Annotations

Set type: biological term
Association: gene-biological term associations from literature-supported statements describing functions of genes
Measurement: association by literature curation

Genes (13):
ATR RPA1 TOPBP1 MSH4 MLH3 MSH6 PCNA PMS2 HMGB1 CHEK1 POLH MSH2 MLH1
